positive regulation of cholesterol metabolic process
Macaca mulatta, Gene Ontology annotations

Any process that increases the rate, frequency, or extent of cholesterol metabolism, the chemical reactions and pathways involving cholesterol, cholest-5-en-3 beta-ol, the principal sterol of vertebrates and the precursor of many steroids, including bile acids and steroid hormones.

Identifier: GO:0090205
Parent terms: is a positive regulation of steroid metabolic process; is a positive regulation of small molecule metabolic process; is a regulation of cholesterol metabolic process
Regulates: positively regulates cholesterol metabolic process
Child terms with annotated genes: positive regulation of cholesterol biosynthetic process (10)
Aspect: biological process
Evidence codes: IEA electronic annotation

Genes annotated directly: involved in, IEA (4):
- STARD4 (StAR related lipid transfer domain containing 4)
- LOC699486 (liver carboxylesterase 1)
- APOE (apolipoprotein E)
- APOA1 (apolipoprotein A1)

Further genes annotated to more specific terms (10):
- SREBF1 (sterol regulatory element binding transcription factor 1)
- SREBF2 (sterol regulatory element binding transcription factor 2)
- GNAI1 (G protein subunit alpha i1)
- PAQR3 (progestin and adipoQ receptor family member 3)
- ABCG1 (ATP binding cassette subfamily G member 1)
- MAPK1 (mitogen-activated protein kinase 1)
- ABCG4 (ATP binding cassette subfamily G member 4)
- SCAP (SREBF chaperone)
- FGF1 (fibroblast growth factor 1)
- PRKACA (protein kinase cAMP-activated catalytic subunit alpha)
